Organism: Caenorhabditis elegans
Source: Alliance of Genome Resources curated wild-type expression

Genes expressed here (3):
- cye-1 (G1/S-specific cyclin-E): (Nematoda Life Stage, immunohistochemistry) PMID:12606285
- lin-12 (lin-12/Notch intracellular domain): (enclosing embryo Ce, in situ reporter) PMID:21771815; (Nematoda Life Stage, in situ reporter) PMID:8647389
- ahr-1 (Aryl hydrocarbon receptor protein 1): (Nematoda Life Stage, in situ reporter) PMID:15136141

Structure: G2
Postembryonic blast cell, excretory socket in L1, G2.p becomes socket later
Identifier: WBbt:0004779
Parent terms: is a G cell
